Pathway: Monoamine GPCRs
Species: Rattus norvegicus
Database: Wikipathways, Enrichment Map gene sets
Identifier: WP276

Genes (28):
Htr5a, Adra1b, Chrm2, Adra2c, Adra1d, Adra1a, Adra2a, Htr6, Htr5b, Htr1f, Htr2a, Htr7, Drd3, Htr1a, Adrb3, Chrm3, Drd4, Drd1, Chrm4, Hrh1, Chrm1, Chrm5, Drd5, Adrb1, Htr1d,
Adra2b, Htr4, Htr2c
